glycerol-3-phosphate catabolic process
Xenopus laevis, Gene Ontology annotations

The chemical reactions and pathways resulting in the breakdown of glycerol-3-phosphate, a phosphoric monoester of glycerol.

Identifier: GO:0046168
Synonyms: glycerol-3-phosphate breakdown; glycerol-3-phosphate catabolism; glycerol-3-phosphate degradation
Parent terms: is a glycerol-3-phosphate metabolic process; is a organophosphate catabolic process; is a carbohydrate derivative catabolic process
Aspect: biological process
Evidence codes: IEA electronic annotation

Genes annotated directly (2):
- gpd1.L (glycerol-3-phosphate dehydrogenase 1 L homeolog): acts upstream of or within, IEA
- gpd1l.L (glycerol-3-phosphate dehydrogenase 1 like L homeolog): acts upstream of or within, IEA
